# hereditary spastic paraplegia 84

Organism: Saccharomyces cerevisiae S288C
Source: Alliance of Genome Resources disease annotations
Evidence codes: IEA electronic annotation

A hereditary spastic paraplegia characterized by onset in the first 2 decades of life of slowly progressive walking difficulties due to lower limb weakness, stiffness, and spasticity that has material basis in homozygous or compound heterozygous mutation in the PI4KA gene on chromosome 22q11.21.

Associated genes (1):
- STT4 (1-phosphatidylinositol 4-kinase STT4): implicated via orthology, IEA based on PI4KA (Hsa)

Identifier: DOID:0112347
Synonyms: spastic paraplegia 84 autosomal recessive; SPG84
Parent terms: is a autosomal recessive disease; is a hereditary spastic paraplegia
